Organism: Rattus norvegicus
Source: Gene Ontology annotations
Aspect: biological process
Evidence codes: ISO sequence orthology

Genes annotated directly (1):
- Tapbp (TAP binding protein): acts upstream of or within, ISO

GO term: antigen processing and presentation of exogenous peptide antigen via MHC class I, TAP-dependent
The process in which an antigen-presenting cell expresses a peptide antigen of exogenous origin on its cell surface in association with an MHC class I protein complex following intracellular transport via a TAP (transporter associated with antigen processing) pathway. The peptide is typically a fragment of a larger exogenous protein which has been degraded within the cell and is dependent on TAP transport from the cytosol to ER for association with the MHC class I molecule. Class I here refers to classical class I molecules.
Identifier: GO:0002479
Synonyms: exogenous peptide antigen processing and presentation via MHC class I, TAP-dependent; TAP-dependent antigen processing and presentation of exogenous peptide antigen via MHC class I; TAP-dependent exogenous peptide antigen processing and presentation via MHC class I
Parent terms: is a antigen processing and presentation of exogenous peptide antigen via MHC class I
